# dimethylglycine dehydrogenase deficiency

Organism: Danio rerio
Source: Alliance of Genome Resources disease annotations
Evidence codes: IEA electronic annotation

An amino acid metabolic disorder that is characterized by a fish-like odor, chronic fatigue, and increased level of the muscle form of creatine kinase in serum and that has material basis in homozygous mutation in the DMGDH gene on chromosome 5q14.

Associated genes (1):
- dmgdh (dimethylglycine dehydrogenase): implicated via orthology, IEA based on DMGDH (Hsa), Y37E3.17 (Cel)

Identifier: DOID:0081446
Synonyms: DMG dehydrogenase deficiency; DMGDHD; DMGDH Deficiency; DMGDH-RELATED CONDITION
Parent terms: is a autosomal recessive disease; is a amino acid metabolic disorder
